GO term: regulation of protein polyubiquitination
Species: Bos taurus
Database: Gene Ontology annotations
Description: Any process that modulates the frequency, rate or extent of protein polyubiquitination.
Identifier: GO:1902914
Synonyms: regulation of protein polyubiquitinylation; regulation of protein polyubiquitylation
Parent terms: is a regulation of protein ubiquitination
Regulates: regulates protein polyubiquitination
Child terms with annotated genes: regulation of protein K48-linked ubiquitination (3); regulation of protein K63-linked ubiquitination (8); negative regulation of protein polyubiquitination (5); positive regulation of protein polyubiquitination (8)
Aspect: biological process
Evidence codes: IEA electronic annotation

Genes annotated directly (1):
- FOXF2 (forkhead box F2): involved in, IEA

Further genes annotated to more specific terms (14):
CEP63, CUL3, GABARAP, GPS2, KCTD10, MARCHF7, NOD2, PARP10, PPIA, PTPN22, RIPK2, SPSB4, TCF25, TTC36
